Organism: Homo sapiens
Source: Human Phenotype Ontology gene annotations

Genes with this phenotype in their diseases (2):
- KCNJ10 (potassium inwardly rectifying channel subfamily J member 10): EAST syndrome (OMIM:612780, 5/5)
- SLC26A3 (solute carrier family 26 member 3): congenital secretory chloride diarrhea 1 (OMIM:214700, 6/6)

Phenotype: Elevated serum bicarbonate concentration
An abnormal increase in the concentration of bicarbonate, HCO3[-], in the circulation.
Identifier: HP:0032067
Synonyms: Elevated serum HCO3 concentration
Parent terms: is a Abnormal circulating bicarbonate concentration
